# PC(20:2(11Z,14Z)/20:4(5Z,8Z,11Z,14Z))

Organism: Homo sapiens
Source: Harmonizome dataset HMDB Metabolites of Enzymes
Set type: metabolite
Association: protein-metabolite associations by manual literature curation
Measurement: association by literature curation

Genes (77):
ABCB4, APOA5, ARFGAP1, ATP10A, ATP10B, ATP10D, ATP11A, ATP11B, ATP11C, ATP8A1, ATP8A2, ATP8B1, ATP8B2, ATP8B3, ATP8B4, ATP9A, BDH1, CEPT1, CHKA, CHPT1, CLC, LCAT, LPCAT1, LPCAT2, LPCAT3,
LRAT, LYPLA1, LYPLA2, MOGAT2, PCTP, PCYT1A, PCYT1B, PEBP1, PEBP4, PEMT, PITPNA, PITPNB, PITPNM1, PITPNM2, PITPNM3, PLA2G10, PLA2G12A, PLA2G12B, PLA2G15, PLA2G1B, PLA2G2A, PLA2G2C, PLA2G2D, PLA2G2E, PLA2G2F,
PLA2G3, PLA2G4A, PLA2G4B, PLA2G4C, PLA2G4D, PLA2G4E, PLA2G4F, PLA2G5, PLA2G6, PLB1, PLCD3, PLD1, PLD2, PLD3, PLD4, PLD6, PLSCR1, PLSCR2, PLSCR3, PLSCR4, PLSCR5, PLTP, PNPLA6, PTDSS1, SCGB1A1,
SGMS1, SGMS2

Link: http://www.hmdb.ca/metabolites/HMDB08345
